Cell type: Smooth muscle cell, Testis
Species: Homo sapiens
Database: CellMarker 2.0
Cell Ontology: CL:0000192
Papers: The Dynamic Transcriptional Cell Atlas of Testis Development during Human Puberty. Cell stem cell 2020 (PMID 31928944)
Tissue: Testis
Condition: normal

Marker genes (1):
- NOTCH3 (notch receptor 3): experiment (PMID 31928944)
